Organism: Homo sapiens
Source: miEAA, GO Annotations indirect mature

microRNAs (65):
- hsa-let-7e-5p
- hsa-miR-122-3p
- hsa-miR-122-5p
- hsa-miR-1228-3p
- hsa-miR-1247-3p
- hsa-miR-1267
- hsa-miR-1285-3p
- hsa-miR-1292-3p
- hsa-miR-1307-3p
- hsa-miR-135b-5p
- hsa-miR-143-5p
- hsa-miR-146b-5p
- hsa-miR-1827
- hsa-miR-1910-3p
- hsa-miR-192-5p
- hsa-miR-196a-3p
- hsa-miR-1976
- hsa-miR-215-5p
- hsa-miR-2276-3p
- hsa-miR-298
- hsa-miR-31-5p
- hsa-miR-3135b
- hsa-miR-3187-5p
- hsa-miR-3612
- hsa-miR-3622b-5p
- hsa-miR-3652
- hsa-miR-367-5p
- hsa-miR-4279
- hsa-miR-4423-5p
- hsa-miR-4430
- hsa-miR-4438
- hsa-miR-455-3p
- hsa-miR-4638-5p
- hsa-miR-4722-3p
- hsa-miR-4793-3p
- hsa-miR-495-5p
- hsa-miR-504-3p
- hsa-miR-508-5p
- hsa-miR-5189-5p
- hsa-miR-5693
- hsa-miR-5698
- hsa-miR-612
- hsa-miR-6499-3p
- hsa-miR-650
- hsa-miR-6501-5p
- hsa-miR-6511a-5p
- hsa-miR-6512-3p
- hsa-miR-6516-5p
- hsa-miR-661
- hsa-miR-6720-5p
- hsa-miR-6727-3p
- hsa-miR-6741-3p
- hsa-miR-6747-3p
- hsa-miR-6789-3p
- hsa-miR-6807-5p
- hsa-miR-6812-3p
- hsa-miR-6843-3p
- hsa-miR-6848-3p
- hsa-miR-6849-3p
- hsa-miR-6860
- hsa-miR-7151-3p
- hsa-miR-744-3p
- hsa-miR-766-3p
- hsa-miR-7703
- hsa-miR-939-3p

microRNA set: chemosensory behavior (GO:0007635)
